UBA3
Homo sapiens, Harmonizome dataset Pathway Commons Protein-Protein Interactions

ubiquitin-like modifier activating enzyme 3. The modification of proteins with ubiquitin is an important cellular mechanism for targeting abnormal or short-lived proteins for degradation. Ubiquitination involves at least three classes of enzymes: ubiquitin-activating enzymes, or E1s, ubiquitin-conjugating enzymes, or E2s, and ubiquitin-protein ligases, or E3s. This gene encodes a member of the E1 ubiquitin-activating enzyme family. The encoded enzyme associates with AppBp1, an amyloid beta precursor protein binding protein, to form a heterodimer, and then the enzyme complex activates NEDD8, a ubiquitin-like protein, which regulates cell division, signaling and embryogenesis. Multiple alternatively spliced transcript variants encoding distinct isoforms have been found for this gene. [provided by RefSeq, Jul 2008] (NCBI Entrez Gene Database, 9039)

Link: http://www.ncbi.nlm.nih.gov/gene/9039
Set type: interacting protein
Association: protein-protein associations from low-throughput or high-throughput protein-protein interaction data
Measurement: association by data aggregation

Genes (60):
ABRAXAS1, ABRAXAS2, ACAT2, AHCY, ALB, BABAM1, BABAM2, BAG5, BARD1, BRCC3, CAMK1D, CAPN2, CAPZA1, CAPZB, CASK, CCNA2, CDK1, CHD3, COPS2, CPNE1, CUL1, CUL5, DCPS, DPY30, DSTN,
ERP44, F7, FBXO11, KDM1A, LIN7C, NAE1, NEDD8, NOP53, NRDC, NSFL1C, NT5DC1, NUDCD2, PAPSS1, PCYT2, PFAS, PRDX2, RAD23A, RAD23B, RBX1, RFC4, SKIC8, SSU72, THNSL1, TP53, TWF1,
TXNDC17, UBC, UBE2F, UBE2H, UBE2M, UFC1, UIMC1, VCL, WDR48, XPO1
